Organism: Homo sapiens
Source: Alliance of Genome Resources disease annotations
Evidence codes: IAGP association of genotype and phenotype; IEA electronic annotation

Associated genes (1):
- GUCY2D (guanylate cyclase 2D, retinal): implicated, IAGP | implicated via orthology, IEA based on Gucy2e (Mmu)

Disease: cone-rod dystrophy 6
A cone-rod dystrophy that has material basis in heterozygous mutation in the GUCY2D gene on chromosome 17p13.1.
Identifier: DOID:0111011
Synonyms: Cone degeneration, autosomal dominant progressive; CORD6; RCD2; retinal cone dystrophy 2
Parent terms: is a cone-rod dystrophy; is a retinitis pigmentosa
